microRNA set: GO0016075 rrna catabolic process
Species: Homo sapiens
Database: miEAA, miRWalk GO mature

microRNAs (17):
hsa-let-7b-5p hsa-miR-1-3p hsa-miR-10a-5p hsa-miR-124-3p hsa-miR-18a-3p hsa-miR-192-5p hsa-miR-215-5p hsa-miR-26b-5p hsa-miR-30a-5p hsa-miR-30c-5p hsa-miR-30d-5p hsa-miR-335-5p hsa-miR-34a-5p hsa-miR-505-3p hsa-miR-671-3p hsa-miR-760 hsa-miR-92a-3p
